utilization of carbon source: absent (trehalose)
Candida albicans SC5314, Candida Genome Database phenotype annotations

Parent terms: is a utilization of carbon source: absent

Genes whose perturbation gives this phenotype (1):
- ATC1 (alpha,alpha-trehalase): null, homozygous diploid, classical genetics PMID:15252058
